Organism: Danio rerio
Source: ZFIN single-gene phenotypes, by affected structure or process
Aspect: zebrafish anatomy

Genes whose perturbation gives this phenotype (3):
- ap4s1 (adaptor related protein complex 4 subunit sigma 1): (axon structure) ap4s1<zf3882/zf3882> (AB) ZDB-PUB-231002-178; (retrograde axonal transport decreased process quality) ap4s1<zf3882/zf3882> (AB) ZDB-PUB-231002-178
- nrg1 (neuregulin 1): (myelin sheath decreased amount) nrg1<st152/st152> ZDB-PUB-221118-4
- kifbp (kinesin family binding protein): (axon extension decreased occurrence) kifbp<st23/st23>; ue1Tg; ue2Tg ZDB-PUB-180410-1; (axon decreased perimeter) kifbp<st23/st23> ZDB-PUB-161008-3

Further genes annotated to more specific terms (40):
dusp2, camk2a, robo3, cacng2a, notch1a, lingo1b, dusp6, tcf7l1b, etfa, rgs4, fbxo5, appb, casr, cdh2, hoxb1a, fbln5, chd7, dolk, dla, gmds, zdhhc17, gjd2a, wfs1b, ccnk, nbeaa,
hoxb1b, mib1, pbx4, cacng2b, slc26a2, vps11, auts2a, tjp1b, kcnab2b, dcc, lamc1, ccsapb, mycbp2, myrf, gjd1a

Phenotype: reticulospinal neuron
Neuron with the large soma in the brain with an axon projecting caudally to the spinal cord.
Identifier: ZFA:0005865
Parent terms: is a CNS interneuron
Child terms with annotated genes: MiD2cm (1); MiD3cl (1); MiD3cm (3); RoL2 (3); Mauthner neuron (40)
